Organism: Homo sapiens
Source: Probes & Drugs

Targets (7):
- TSHR (thyroid stimulating hormone receptor): biochemical pActivity 4.4
- CYP2C9 (cytochrome P450 family 2 subfamily C member 9): biochemical pActivity 4.95
- CYP2D6 (cytochrome P450 family 2 subfamily D member 6 (gene/pseudogene)): biochemical pActivity 5.4
- CYP3A4 (cytochrome P450 family 3 subfamily A member 4): biochemical pActivity 5.65
- PTPN11 (protein tyrosine phosphatase non-receptor type 11): biochemical pActivity 5.75
- CYP2C19 (cytochrome P450 family 2 subfamily C member 19): biochemical pActivity 5.5
- ALDH1A1 (aldehyde dehydrogenase 1 family member A1): biochemical pActivity 4.45

Compound: PD226810
